Pathway Commons Protein-Protein Interactions
Organism: Homo sapiens
Source: Harmonizome
Protein-protein interactions from low-throughput or high-throughput studies aggregated by Pathway Commons from the following databases: Reactome, NCI Pathways, PhosphoSite, HumanCyc, HPRD, PANTHER, DIP, BioGRID, IntAct, BIND, Transfac, MiRTarBase, Drugbank, Recon X, Comparative Toxicogenomics Database, and KEGG

HNF1A, HNF4A (TTC31; tetratricopeptide repeat domain 31.  (NCBI Entrez Gene Database, 64427))
ELAVL1, MAPK14, UBC (TMEM63B; transmembrane protein 63B.  (NCBI Entrez Gene Database, 55362))
ELAVL1, HNF4A, UBC (TMEM209; transmembrane protein 209.  (NCBI Entrez Gene Database, 84928))
NRF1, UBC (EMC6; ER membrane protein complex subunit 6.  (NCBI Entrez Gene Database, 83460))
ATP8B1, ATP8B2, ATP8B4 (TMEM30B; transmembrane protein 30B.  (NCBI Entrez Gene Database, 161291))
FAAP24, FANCM, FEN1, MUS81 (EME2; essential meiotic structure-specific endonuclease subunit 2. EME2 forms a heterodimer with MUS81 (MIM 606591) that functions as an XPF (MIM 278760)-type flap/fork endonuclease in DNA repair (Ciccia et al., 2007 [PubMed 17289582]).[supplied by OMIM, Mar 2008] (NCBI Entrez Gene Database, 197342))
HECW2 (ASTE1; asteroid homolog 1 (Drosophila).  (NCBI Entrez Gene Database, 28990))
UBC (GPR176; G protein-coupled receptor 176. Members of the G protein-coupled receptor family, such as GPR176, are cell surface receptors involved in responses to hormones, growth factors, and neurotransmitters (Hata et al., 1995 [PubMed 7893747]).[supplied by OMIM, Jul 2008] (NCBI Entrez Gene Database, 11245))
ELAVL1, PHYHIP (FAM131A; family with sequence similarity 131, member A.  (NCBI Entrez Gene Database, 131408))
LIG4 (AGAP4; ArfGAP with GTPase domain, ankyrin repeat and PH domain 4.  (NCBI Entrez Gene Database, 119016))
BMI1, ELAVL1, NRF1, PTP4A3, UBC (TMEM41B; transmembrane protein 41B.  (NCBI Entrez Gene Database, 440026))
CSNK2B (TCEAL7; transcription elongation factor A (SII)-like 7.  (NCBI Entrez Gene Database, 56849))
CUL3, ELAVL1, LRRK2 (RHNO1; RAD9-HUS1-RAD1 interacting nuclear orphan 1.  (NCBI Entrez Gene Database, 83695))
RBMXL2 (FDXACB1; ferredoxin-fold anticodon binding domain containing 1. This gene encodes a protein which contains a ferredoxin-fold anticodon-binding domain which is contained in a subset of phenylalanyl tRNA synthetases. Alternative splicing results in multiple transcript variants. [provided by RefSeq, Aug 2011] (NCBI Entrez Gene Database, 91893))
EXOSC10, MRI1, UBC (RPE; ribulose-5-phosphate-3-epimerase.  (NCBI Entrez Gene Database, 6120))
ARF1, CDKN2A, HNF4A, NRF1, UBC (PLEKHA8; pleckstrin homology domain containing, family A (phosphoinositide binding specific) member 8.  (NCBI Entrez Gene Database, 84725))
HNF4A, UBC (MPPE1; metallophosphoesterase 1.  (NCBI Entrez Gene Database, 65258))
ATN1, ATXN7L1, TTC28 (ZNF862; zinc finger protein 862.  (NCBI Entrez Gene Database, 643641))
APP, CCNB1, CDK1, NF2, UBC, UBE2L3 (CCNB1IP1; cyclin B1 interacting protein 1, E3 ubiquitin protein ligase. HEI10 is a member of the E3 ubiquitin ligase family and functions in progression of the cell cycle through G(2)/M.[supplied by OMIM, Apr 2004] (NCBI Entrez Gene Database, 57820))
CALCOCO2, CSNK1D, CSNK1E, CSNK1G2, CSNK1G3 (DBNDD2; dysbindin (dystrobrevin binding protein 1) domain containing 2.  (NCBI Entrez Gene Database, 55861))
PNPT1, QRSL1, SARS1, UBC (GATC; glutamyl-tRNA(Gln) amidotransferase, subunit C.  (NCBI Entrez Gene Database, 283459))
UBC (FAM86B1; family with sequence similarity 86, member B1.  (NCBI Entrez Gene Database, 85002))
APP, LATS1, LATS2 (MOB3C; MOB kinase activator 3C. The protein encoded by this gene is similar to the yeast Mob1 protein. Yeast Mob1 binds Mps1p, a protein kinase essential for spindle pole body duplication and mitotic checkpoint regulation. Alternatively spliced transcript variants encoding distinct isoforms have been observed. [provided by RefSeq, Jul 2008] (NCBI Entrez Gene Database, 148932))
NRF1 (ADM5; adrenomedullin 5 (putative).  (NCBI Entrez Gene Database, 199800))
NRF1 (CCDC96; coiled-coil domain containing 96.  (NCBI Entrez Gene Database, 257236))
DNAJA1, DNAJA2, DNAJB1, NUDC (MAEL; maelstrom spermatogenic transposon silencer.  (NCBI Entrez Gene Database, 84944))
HNF4A (TMEM87B; transmembrane protein 87B.  (NCBI Entrez Gene Database, 84910))
UBC (MARVELD3; MARVEL domain containing 3.  (NCBI Entrez Gene Database, 91862))
FBXO6 (PCYOX1L; prenylcysteine oxidase 1 like.  (NCBI Entrez Gene Database, 78991))
CASP8, UBC (PLIN4; perilipin 4. Members of the perilipin family, such as PLIN4, coat intracellular lipid storage droplets (Wolins et al., 2003 [PubMed 12840023]).[supplied by OMIM, Feb 2010] (NCBI Entrez Gene Database, 729359))
